Organism: Homo sapiens
Source: Human Phenotype Ontology gene annotations

Genes with this phenotype in their diseases (54):
- ACTA1 (actin alpha 1, skeletal muscle): Severe congenital nemaline myopathy (ORPHA:171430, occasional)
- AIFM1 (apoptosis inducing factor mitochondria associated 1): spondyloepimetaphyseal dysplasia, Bieganski type (OMIM:300232)
- BANF1 (barrier to autointegration nuclear assembly factor 1): Nestor-Guillermo progeria syndrome (OMIM:614008, 1/2)
- BIN1 (bridging integrator 1): Autosomal dominant centronuclear myopathy (ORPHA:169189, frequent)
- CCDC8 (coiled-coil domain containing 8 subunit of 3M complex): 3M syndrome (ORPHA:2616, frequent)
- CHRNA1 (cholinergic receptor nicotinic alpha 1 subunit): lethal multiple pterygium syndrome (OMIM:253290)
- CHRND (cholinergic receptor nicotinic delta subunit): lethal multiple pterygium syndrome (OMIM:253290)
- CHRNG (cholinergic receptor nicotinic gamma subunit): lethal multiple pterygium syndrome (OMIM:253290)
- COL11A1 (collagen type XI alpha 1 chain): fibrochondrogenesis 1 (OMIM:228520)
- COL1A1 (collagen type I alpha 1 chain): osteogenesis imperfecta type 3 (OMIM:259420); osteogenesis imperfecta type 2 (OMIM:166210, 1/1)
- COL1A2 (collagen type I alpha 2 chain): osteogenesis imperfecta type 3 (OMIM:259420); osteogenesis imperfecta type 2 (OMIM:166210, 1/1)
- COL2A1 (collagen type II alpha 1 chain): Torrance type platyspondylic dysplasia (OMIM:151210)
- CUL7 (cullin 7): 3M syndrome (ORPHA:2616, frequent)
- DNM2 (dynamin 2): Autosomal dominant centronuclear myopathy (ORPHA:169189, frequent); fetal akinesia-cerebral and retinal hemorrhage syndrome (OMIM:615368, 3/3)
- DONSON (DNA replication fork stabilization factor DONSON): Meier-Gorlin syndrome 10 (OMIM:621528, 1/1)
- EXOC6B (exocyst complex component 6B): spondyloepimetaphyseal dysplasia with joint laxity, type 3 (OMIM:618395)
- FAM111A (FAM111 trypsin like peptidase A): osteocraniostenosis (OMIM:602361)
- HDAC6 (histone deacetylase 6): X-linked dominant chondrodysplasia, Chassaing-Lacombe type (ORPHA:163966, frequent); X-linked dominant chondrodysplasia, Chassaing-Lacombe type (OMIM:300863)
- KLHL40 (kelch like family member 40): Severe congenital nemaline myopathy (ORPHA:171430, occasional)
- KLHL41 (kelch like family member 41): Severe congenital nemaline myopathy (ORPHA:171430, occasional)
- LAMA5 (laminin subunit alpha 5): bent bone dysplasia syndrome 2 (OMIM:620076, 1/3)
- LIFR (LIF receptor subunit alpha): Stüve-Wiedemann syndrome 1 (OMIM:601559)
- LMNA (lamin A/C): Restrictive dermopathy (ORPHA:1662, very frequent)
- LMOD3 (leiomodin 3): Severe congenital nemaline myopathy (ORPHA:171430, occasional)
- MAMLD1 (mastermind like domain containing 1): X-linked myotubular myopathy-abnormal genitalia syndrome (ORPHA:456328, occasional)
- MTM1 (myotubularin 1): X-linked myotubular myopathy-abnormal genitalia syndrome (ORPHA:456328, occasional)
- MTMR14 (myotubularin related protein 14): Autosomal dominant centronuclear myopathy (ORPHA:169189, frequent)
- MTX2 (metaxin 2): mandibuloacral dysplasia progeroid syndrome (OMIM:619127, 2/7)
- MUSK (muscle associated receptor tyrosine kinase): fetal akinesia deformation sequence 1 (OMIM:208150)
- MYF6 (myogenic factor 6): Autosomal dominant centronuclear myopathy (ORPHA:169189, frequent)
- NEB (nebulin): Severe congenital nemaline myopathy (ORPHA:171430, occasional)
- OBSL1 (obscurin like cytoskeletal adaptor 1): 3M syndrome (ORPHA:2616, frequent); 3M syndrome 2 (OMIM:612921)
- ORC1 (origin recognition complex subunit 1): Meier-Gorlin syndrome 1 (OMIM:224690)
- P3H1 (prolyl 3-hydroxylase 1): osteogenesis imperfecta type 8 (OMIM:610915, 5/5)
- PDGFRB (platelet derived growth factor receptor beta): acroosteolysis-keloid-like lesions-premature aging syndrome (OMIM:601812, 1/4)
- PLOD1 (procollagen-lysine,2-oxoglutarate 5-dioxygenase 1): Ehlers-Danlos syndrome, kyphoscoliotic type 1 (OMIM:225400, 1/1)
- POLR3A (RNA polymerase III subunit A): Wiedemann-Rautenstrauch syndrome (OMIM:264090)
- PPP3CA (protein phosphatase 3 catalytic subunit alpha): arthrogryposis, cleft palate, craniosynostosis, and impaired intellectual development (OMIM:618265, 1/2)
- PTH1R (parathyroid hormone 1 receptor): Metaphyseal chondrodysplasia, Jansen type (ORPHA:33067, occasional)
- RTTN (rotatin): microcephalic primordial dwarfism due to RTTN deficiency (OMIM:614833)
- RYR1 (ryanodine receptor 1): Autosomal dominant centronuclear myopathy (ORPHA:169189, frequent)
- SCARF2 (scavenger receptor class F member 2): van den Ende-Gupta syndrome (OMIM:600920); Van den Ende-Gupta syndrome (ORPHA:2460, frequent)
- SCN4A (sodium voltage-gated channel alpha subunit 4): congenital myopathy 22B (OMIM:620369, 1/10)
- SEC24D (SEC24 homolog D, COPII component): Cole-Carpenter syndrome 2 (OMIM:616294)
- SERPINH1 (serpin family H member 1): osteogenesis imperfecta type 10 (OMIM:613848, 1/1)
- SKI (SKI proto-oncogene): Shprintzen-Goldberg syndrome (OMIM:182212)
- SOX9 (SRY-box transcription factor 9): campomelic dysplasia (OMIM:114290)
- TBCE (tubulin folding cofactor E): autosomal recessive Kenny-Caffey syndrome (OMIM:244460); Autosomal recessive Kenny-Caffey syndrome (ORPHA:93324, frequent)
- TENT5A (terminal nucleotidyltransferase 5A): osteogenesis imperfecta, type 18 (OMIM:617952)
- TOMM7 (translocase of outer mitochondrial membrane 7): Garg-Mishra progeroid syndrome (OMIM:620601, 1/1)
- TRPV6 (transient receptor potential cation channel subfamily V member 6): hyperparathyroidism, transient neonatal (OMIM:618188, 1/6)
- USP18 (ubiquitin specific peptidase 18): pseudo-TORCH syndrome 2 (OMIM:617397, 1/5)
- WNT1 (Wnt family member 1): osteogenesis imperfecta type 15 (OMIM:615220)
- ZMPSTE24 (zinc metallopeptidase STE24): Restrictive dermopathy (ORPHA:1662, very frequent)

Phenotype: Thin ribs
Ribs with a reduced diameter.
Identifier: HP:0000883
Synonyms: Slender ribs
Parent terms: is a Abnormal rib morphology
